Organism: Homo sapiens
Source: miEAA, NPInter mature

microRNAs (25):
- hsa-miR-301b-3p
- hsa-miR-34b-3p
- hsa-miR-216b-5p
- hsa-miR-19b-1-5p
- hsa-miR-9-3p
- hsa-miR-30b-3p
- hsa-miR-30a-3p
- hsa-miR-1236-3p
- hsa-miR-93-3p
- hsa-miR-760
- hsa-miR-30c-1-3p
- hsa-miR-875-3p
- hsa-miR-495-3p
- hsa-miR-527
- hsa-miR-301a-3p
- hsa-miR-518a-3p
- hsa-miR-30e-3p
- hsa-miR-615-3p
- hsa-miR-5688
- hsa-miR-19a-3p
- hsa-miR-410-3p
- hsa-miR-545-3p
- hsa-miR-30d-3p
- hsa-miR-499a-3p
- hsa-miR-548p

microRNA set: UBN1
